# trimethyllysine dioxygenase activity

Organism: Drosophila melanogaster
Source: Gene Ontology annotations
Aspect: molecular function
Evidence codes: IEA electronic annotation; ISS sequence or structural similarity

Catalysis of the reaction: 2-oxoglutarate + N(6),N(6),N(6)-trimethyl-L-lysine + O2 = 3-hydroxy-N(6),N(6),N(6)-trimethyl-L-lysine + CO2 + succinate.

Genes annotated directly (1):
- Tmlh (Trimethyllysine hydroxylase): enables, IEA; ISS

Identifier: GO:0050353
Parent terms: is a 2-oxoglutarate-dependent dioxygenase activity
